Gene list: CLTC
Species: Homo sapiens
Database: Harmonizome dataset Hub Proteins Protein-Protein Interactions
Description: clathrin, heavy chain (Hc). Clathrin is a major protein component of the cytoplasmic face of intracellular organelles, called coated vesicles and coated pits. These specialized organelles are involved in the intracellular trafficking of receptors and endocytosis of a variety of macromolecules. The basic subunit of the clathrin coat is composed of three heavy chains and three light chains. [provided by RefSeq, Jul 2008] (NCBI Entrez Gene Database, 1213)
Link: http://www.ncbi.nlm.nih.gov/gene/1213
Set type: hub protein
Association: protein-hub protein associations from aggregated protein-protein interaction data
Measurement: association by data aggregation

Genes (115):
- ACAP1 (ArfGAP with coiled-coil, ankyrin repeat and PH domains 1)
- AKAP12 (A-kinase anchoring protein 12)
- AMPH (amphiphysin)
- AP1B1 (adaptor related protein complex 1 subunit beta 1)
- AP1G1 (adaptor related protein complex 1 subunit gamma 1)
- AP2A2 (adaptor related protein complex 2 subunit alpha 2)
- AP2B1 (adaptor related protein complex 2 subunit beta 1)
- AP3B1 (adaptor related protein complex 3 subunit beta 1)
- AP3B2 (adaptor related protein complex 3 subunit beta 2)
- ARMCX3 (armadillo repeat containing X-linked 3)
- ARR3 (arrestin 3)
- ARRB1 (arrestin beta 1)
- ARRB2 (arrestin beta 2)
- ATG16L1 (autophagy related 16 like 1)
- BCR (BCR activator of RhoGEF and GTPase)
- C10orf88 (chromosome 10 open reading frame 88)
- CASK (calcium/calmodulin dependent serine protein kinase)
- CD2AP (CD2 associated protein)
- CHUK (component of inhibitor of nuclear factor kappa B kinase complex)
- CLINT1 (clathrin interactor 1)
- CLTA (clathrin light chain A)
- CLTB (clathrin light chain B)
- CLTC (clathrin heavy chain)
- DLG4 (discs large MAGUK scaffold protein 4)
- DNAJC6 (DnaJ heat shock protein family (Hsp40) member C6)
- EHD1 (EH domain containing 1)
- EPN1 (epsin 1)
- EPN2 (epsin 2)
- EPS15 (epidermal growth factor receptor pathway substrate 15)
- ERH (ERH mRNA splicing and mitosis factor)
- ESR1 (estrogen receptor 1)
- FYN (FYN proto-oncogene, Src family tyrosine kinase)
- GABARAP (GABA type A receptor-associated protein)
- GABARAPL1 (GABA type A receptor associated protein like 1)
- GABARAPL2 (GABA type A receptor associated protein like 2)
- GAK (cyclin G associated kinase)
- GGA1 (golgi associated, gamma adaptin ear containing, ARF binding protein 1)
- GGA2 (golgi associated, gamma adaptin ear containing, ARF binding protein 2)
- GGA3 (golgi associated, gamma adaptin ear containing, ARF binding protein 3)
- GRIN1 (glutamate ionotropic receptor NMDA type subunit 1)
- GRIN2B (glutamate ionotropic receptor NMDA type subunit 2B)
- GRIN2D (glutamate ionotropic receptor NMDA type subunit 2D)
- GTF3A (general transcription factor IIIA)
- HGS (hepatocyte growth factor-regulated tyrosine kinase substrate)
- HIP1 (huntingtin interacting protein 1)
- HIP1R (huntingtin interacting protein 1 related)
- HLA-C (major histocompatibility complex, class I, C)
- HSPA8 (heat shock protein family A (Hsp70) member 8)
- IKBKB (inhibitor of nuclear factor kappa B kinase subunit beta)
- IKBKE (inhibitor of nuclear factor kappa B kinase subunit epsilon)
- IKBKG (inhibitor of nuclear factor kappa B kinase regulatory subunit gamma)
- INSR (insulin receptor)
- KIT (KIT proto-oncogene, receptor tyrosine kinase)
- LDLRAP1 (low density lipoprotein receptor adaptor protein 1)
- MAP1LC3A (microtubule associated protein 1 light chain 3 alpha)
- MAP1LC3B (microtubule associated protein 1 light chain 3 beta)
- MAP3K10 (mitogen-activated protein kinase kinase kinase 10)
- MAP3K3 (mitogen-activated protein kinase kinase kinase 3)
- MAP3K7 (mitogen-activated protein kinase kinase kinase 7)
- MAP3K8 (mitogen-activated protein kinase kinase kinase 8)
- MAPK13 (mitogen-activated protein kinase 13)
- MAPK14 (mitogen-activated protein kinase 14)
- MCC (MCC regulator of Wnt signaling pathway)
- MYB (MYB proto-oncogene, transcription factor)
- NCALD (neurocalcin delta)
- NDRG1 (N-myc downstream regulated 1)
- NFKB1 (nuclear factor kappa B subunit 1)
- NFKB2 (nuclear factor kappa B subunit 2)
- NFKBIA (NFKB inhibitor alpha)
- NFKBIB (NFKB inhibitor beta)
- NFKBIE (NFKB inhibitor epsilon)
- NR3C1 (nuclear receptor subfamily 3 group C member 1)
- OCRL (OCRL inositol polyphosphate-5-phosphatase)
- PICALM (phosphatidylinositol binding clathrin assembly protein)
- PRKAB1 (protein kinase AMP-activated non-catalytic subunit beta 1)
- PRKACA (protein kinase cAMP-activated catalytic subunit alpha)
- PRKACB (protein kinase cAMP-activated catalytic subunit beta)
- PTAFR (platelet activating factor receptor)
- PTTG1 (PTTG1 regulator of sister chromatid separation, securin)
- PXN (paxillin)
- REL (REL proto-oncogene, NF-kB subunit)
- RELA (RELA proto-oncogene, NF-kB subunit)
- RELB (RELB proto-oncogene, NF-kB subunit)
- RICTOR (RPTOR independent companion of MTOR complex 2)
- RIPK3 (receptor interacting serine/threonine kinase 3)
- SCYL2 (SCY1 like pseudokinase 2)
- SLC2A4 (solute carrier family 2 member 4)
- SNAP91 (synaptosome associated protein 91)
- SNCA (synuclein alpha)
- SNX5 (sorting nexin 5)
- SNX9 (sorting nexin 9)
- SPART (spartin)
- SRC (SRC proto-oncogene, non-receptor tyrosine kinase)
- STAM (signal transducing adaptor molecule)
- STAMBP (STAM binding protein)
- STAMBPL1 (STAM binding protein like 1)
- SVIL (supervillin)
- SYNJ1 (synaptojanin 1)
- TAB2 (TGF-beta activated kinase 1 (MAP3K7) binding protein 2)
- TANK (TRAF family member associated NFKB activator)
- TFAP2A (transcription factor AP-2 alpha)
- TFE3 (transcription factor binding to IGHM enhancer 3)
- TNFRSF1A (TNF receptor superfamily member 1A)
- TNFRSF1B (TNF receptor superfamily member 1B)
- TNK2 (tyrosine kinase non receptor 2)
- TOM1 (target of myb1 membrane trafficking protein)
- TRADD (TNFRSF1A associated via death domain)
- TRAF2 (TNF receptor associated factor 2)
- UBE2I (ubiquitin conjugating enzyme E2 I)
- VCL (vinculin)
- WNK1 (WNK lysine deficient protein kinase 1)
- XRCC6 (X-ray repair cross complementing 6)
- YWHAB (tyrosine 3-monooxygenase/tryptophan 5-monooxygenase activation protein beta)
- YWHAG (tyrosine 3-monooxygenase/tryptophan 5-monooxygenase activation protein gamma)
- YWHAZ (tyrosine 3-monooxygenase/tryptophan 5-monooxygenase activation protein zeta)
